HOXD8 (homeobox D8)
Homo sapiens, ChEA3 tissue library, muscle

Content: genes co-expressed with the factor in samples of this tissue

Co-expressed genes (300):
HOXD4, AGTR1, DMRT2, CALCR, ITM2A, AC009336.19, MEOX2, PAFAH2, ANKRD65, FGF4, RIOX2, TFCP2, RASIP1, KCNMB2, HOXD3, GATM, PMF1-BGLAP, UGT3A1, ZNF34, HSPB2-C11orf52, CIDEB, CAV3, FZD9, KDM1B, CRACDL,
GGTA1P, PHOSPHO1, ZFP2, ZNF202, AGTR2, ANGPTL1, TTYH2, CD79B, MSL3, PSEN2, CAPN6, TPPP3, PRND, NRK, FCN3, ARHGAP36, CD34, PLP1, SH2D3C, SOX7, PARD6A, LCN10, DIPK1C, CHODL, NMRK1,
CYYR1, RCBTB2, SEPTIN4, C1QTNF3, MAP6D1, DCAF12L2, NOS2, HOXA4, INS-IGF2, BLVRB, HSPA12B, ECSCR, METTL21C, BLCAP, MAB21L1, GMPR, OTOF, EMX2, CCDC47, PRR32, RAD23A, TRIM50, COBL, PCDH12, ADAMTS7P1,
C20orf202, RP11-343C2.11, HOXA7, SRPK3, COL6A6, HBG1, TACR3, TRMT61B, APLNR, WSCD1, YBX3, ADPRH, GAL3ST1, NUDT12, ZAP70, SLN, REM1, GRAP, MAMSTR, SPAG6, RP11-167N4.4, MYO16, KRT39, PRKACA, SNHG28,
GJA4, RTL1, ELP3, MTMR14, KANK3, SP5, FOLR2, SCUBE2, FANCE, IGDCC4, MYL5, EBF3, EMILIN3, TYROBP, DNTTIP1, DCAF1, RPIA, EIF1, VGLL2, GIMAP4, CHRAC1, MRPS15, NNAT, ROBO4, TM6SF1,
ESAM, RTN2, PEG10, GPR34, ADCYAP1R1, CBFA2T3, MACO1, ZBED8, TNNT3, ATP5MF-PTCD1, HOXC6, FNDC1, PDE6G, EBF2, ENPP6, C19orf47, CPA5, MYL11, KCNE5, RNF126P1, SGF29, EN1, DRD5P1, PPP3CB, IMP4,
TIE1, AC240274.1, SHLD1, SUGP1, KLHDC10, MTM1, SCN3B, TRIP10, UBAP2, PITX3, COX7A1, CNTNAP4, RASAL3, PEG3, PLAGL1, TMEM120A, KHK, TRIM63, RAP2CP1, ELL2P1, STK25, FHL3, TRIM45, IL17B, LSM14B,
GPC4, CSTF2T, MTRR, TNNI2, MRPS22, MYH8, IGSF1, RBM17, CACNG1, NOP53, TDRKH, OGN, CHRNB1, RAP1A, HOXD1, TMIE, CDH5, OPTN, BCL6B, SRL, ZIC4, C7orf33, KERA, SYPL2, HOXC9,
DGCR8, P2RX5, TRPT1, SHISA6, BRD3, C1QTNF2, EIF1AX, C19orf38, HOXA9, AURKC, RP11-54D18.2, TRMT1L, LRTM1, KAT5, TJAP1, TUT1, GKAP1, EIF2B3, CHCHD3P3, FOXD3, U91328.2, AKAP7, ARK2C, MRPS28, TCEAL7,
RSL1D1, ALDOB, MYL1, AP001258.5, ENPP4, DLL4, HOXA10, EEF1E1-BLOC1S5, NDUFS7, IRX6, ASPN, ALKBH3, TM4SF18, GID4, LENG1, KREMEN1, P2RX3, ELL3, NT5C3AP1, HPGDS, DHRS11, HSPB2, GSC, CBLL1, HNRNPA1P12,
ZNF300P1, PACSIN3, NHEJ1, EFCAB14, ERBB3, CTCF, KIF24, KRI1, SDR42E2, SOX18, ATRIP, HBZP1, SGCB, MYH3, RP11-382N13.3, CALR3, GNPAT, SPAG7, SQSTM1P1, MFNG, FASLG, CDNF, SETP7, TSLIG2, CSH1,
KAT14, NIPSNAP3B, DRC4, YPEL5P3, SETP5, CLDND2, TTC33, ABHD17AP4, SPP1, GSTA7P, TCEAL1, PRR29, TNNC2, IFRD2, ZNF823, CEP20, THNSL1, IL20RA, HLA-DOB, SH3GL1P3, SLC2A7, HOXC4, UBE2M, FCGR2A, GAMT
